Organism: Homo sapiens
Source: Harmonizome dataset Reactome Pathways 2024
Set type: pathway
Association: protein-pathway associations from curated pathways
Measurement: association by literature curation

Genes (64):
HSP90AA1, MYL6, PTPRC, PAK3, ARHGEF12, MYH10, ROCK2, SEMA7A, CDK5R1, RAC1, DPYSL4, PLXNA2, PAK2, MYL12B, ITGA1, PLXNB3, DPYSL2, PLXNA3, PLXNB1, RRAS, ITGB1, SEMA6A, SEMA4D, GSK3B, RHOB,
DPYSL3, LIMK1, SEMA4A, SEMA6D, SEMA3A, SEMA3E, ARHGAP35, FYN, FES, PIP5K1C, CDK5, ARHGEF11, MYH9, MET, MYL9, TLN1, PLXNA4, CRMP1, ROCK1, MYH11, RHOC, ERBB2, HSP90AB1, FARP2, RHOA,
MYH14, LIMK2, SEMA5A, RND1, NRP1, PAK1, TYROBP, CFL1, PLXNA1, DPYSL5, PLXNC1, CD72, TREM2, PLXND1

Gene list: Semaphorin interactions
Link: https://reactome.org/PathwayBrowser/#/R-HSA-373755
